Organism: Rattus norvegicus
Source: Rat Genome Database disease ontology annotations
Evidence codes: ISO sequence orthology

Genes annotated directly (1):
- Sptb (spectrin, beta, erythrocytic): ISO from OMIM; ISO from ClinVar PMID:19168783

Disease: Elliptocytosis 3
Identifier: DOID:9003801
Synonyms: EL3
Parent terms: is a hereditary elliptocytosis
